GO term: regulation of retrograde trans-synaptic signaling by endocanabinoid
Species: Bos taurus
Database: Gene Ontology annotations
Description: Any process that modulates the frequency, rate or extent of retrograde trans-synaptic signaling by an endocannabinoid.
Identifier: GO:0099178
Parent terms: is a regulation of trans-synaptic signaling
Regulates: regulates retrograde trans-synaptic signaling by endocannabinoid
Aspect: biological process
Evidence codes: IEA electronic annotation; ISS sequence or structural similarity

Genes annotated directly (2):
- ABHD6 (abhydrolase domain containing 6, acylglycerol lipase): involved in, IEA
- FABP5 (fatty acid binding protein 5): involved in, ISS; IEA
